Organism: Mus musculus
Source: miEAA, miRWalk GO mature

microRNAs (12):
- mmu-miR-9-5p
- mmu-miR-297a-5p
- mmu-miR-17-5p
- mmu-miR-541-5p
- mmu-miR-134-5p
- mmu-miR-149-5p
- mmu-miR-103-3p
- mmu-miR-340-5p
- mmu-miR-19b-3p
- mmu-miR-425-5p
- mmu-miR-181a-5p
- mmu-miR-324-3p

microRNA set: GO0046887 positive regulation of hormone secretion
